Organism: Homo sapiens
Source: GeneSigDB
Tissue: Leukemia
Study organism: Human
Platform: affy_U133A
Source paper: PMID 18410693, TableS121

Genes (64):
RP11-1280I22.1, IGF2BP3, CCNA1, CHPT1, MAP3K5, TCF4, CORO1C, SAMHD1, AK2, LILRA1, MATR3, VAT1L, SH3YL1, PLXNC1, ABHD4, PWWP2B, ATP2B4, IGF2BP2, PCDHGC5, KLRK1, SMARCA2, RHOBTB3, SMAD1, TARS3, NUDT7,
SCPEP1, FAIM, MEIS1, BABAM2, FEZ2, GPM6B, MTMR12, RP1-170O19.21, RAP2A, PRKCH, RNASE6, JADE2, ZCCHC7, LCN8, LGALS1, LAMP5, MPZL1, EMB, MBNL1, CD72, PABPC4, CDKN1B, PIGF, TIGAR, PAN3,
MTMR10, SYNE2, SIDT2, LY75, C11orf24, MTF2, PTPRC, PRXL2C, PIK3AP1, CPEB2, OXA1L, TPP2, TUBB6, WDSUB1

Signature: Leukemia_Kiiveri08_100genes_MLLParallel
Table S12 Top 100 chi-square probe sets selected for MLLÿ in parallel format
